Organism: Xenopus laevis
Source: Gene Ontology annotations
Aspect: biological process
Evidence codes: IEA electronic annotation

Genes annotated directly (2):
- uox.L: acts upstream of or within, IEA
- urad.L (ureidoimidazoline (2-oxo-4-hydroxy-4-carboxy-5-) decarboxylase L homeolog): acts upstream of or within, IEA

GO term: urate catabolic process
The chemical reactions and pathways resulting in the breakdown of urate, the anion of uric acid, 2,6,8-trioxypurine.
Identifier: GO:0019628
Synonyms: urate breakdown; urate catabolism; urate degradation; uric acid catabolic process
Parent terms: is a small molecule catabolic process; is a urate metabolic process; is a purine-containing compound catabolic process
